Organism: Homo sapiens
Source: miEAA, miRPathDB GO Biological process mature

microRNAs (9):
hsa-miR-140-5p, hsa-miR-185-5p, hsa-miR-203a-3p, hsa-miR-29b-3p, hsa-miR-302b-5p, hsa-miR-302d-5p, hsa-miR-4680-3p, hsa-miR-744-5p, hsa-miR-892b

microRNA set: enteroendocrine cell differentiation
